# BL6198 (NR2F6)

Organism: Homo sapiens
Source: Harmonizome dataset NURSA Protein Complexes
Set type: protein complex
Association: protein-protein complex associations by identification of protein in complex recovered using IP-MS
Measurement: protein complex by immuno-precipitation followed by mass spectrometry

Genes (142):
- HNRNPUL2 (heterogeneous nuclear ribonucleoprotein U like 2)
- KPNA4 (karyopherin subunit alpha 4)
- TAF6 (TATA-box binding protein associated factor 6)
- HRNR (hornerin)
- HSPA1B (heat shock protein family A (Hsp70) member 1B)
- TUBA1B (tubulin alpha 1b)
- TAF9 (TATA-box binding protein associated factor 9)
- XAB2 (XPA binding protein 2)
- NAT10 (N-acetyltransferase 10)
- RFC2 (replication factor C subunit 2)
- EXOSC10 (exosome component 10)
- HSPA8 (heat shock protein family A (Hsp70) member 8)
- CARMIL3 (capping protein regulator and myosin 1 linker 3)
- GATAD2B (GATA zinc finger domain containing 2B)
- DSG1 (desmoglein 1)
- PPFIA2 (PPFI scaffold protein A2)
- CDC5L (cell division cycle 5 like)
- NR2F6 (nuclear receptor subfamily 2 group F member 6)
- HSPA4 (heat shock protein family A (Hsp70) member 4)
- NPM1 (nucleophosmin 1)
- HNRNPK (heterogeneous nuclear ribonucleoprotein K)
- FHOD1 (formin homology 2 domain containing 1)
- RFC3 (replication factor C subunit 3)
- GTF3C2 (general transcription factor IIIC subunit 2)
- RPS27A (ribosomal protein S27a)
- HNRNPR (heterogeneous nuclear ribonucleoprotein R)
- DCD (dermcidin)
- HNRNPM (heterogeneous nuclear ribonucleoprotein M)
- RASGRF1 (Ras protein specific guanine nucleotide releasing factor 1)
- RAD50 (RAD50 double strand break repair protein)
- ATXN1 (ataxin 1)
- CSTA (cystatin A)
- RFC5 (replication factor C subunit 5)
- PPP2R1B (protein phosphatase 2 scaffold subunit Abeta)
- HCFC1 (host cell factor C1)
- HSPA1L (heat shock protein family A (Hsp70) member 1 like)
- ATN1 (atrophin 1)
- PCNA (proliferating cell nuclear antigen)
- DDX21 (DExD-box helicase 21)
- AHNAK (AHNAK nucleoprotein)
- SNRPD2 (small nuclear ribonucleoprotein D2 polypeptide)
- MATR3 (matrin 3)
- SF3B2 (splicing factor 3b subunit 2)
- TOP2B (DNA topoisomerase II beta)
- GTSE1 (G2 and S-phase expressed 1)
- DDX50 (DExD-box helicase 50)
- ERC1 (ELKS/RAB6-interacting/CAST family member 1)
- KIF13A (kinesin family member 13A)
- TAF4 (TATA-box binding protein associated factor 4)
- RIF1 (replication timing regulatory factor 1)
- RFC4 (replication factor C subunit 4)
- TRIM28 (tripartite motif containing 28)
- PPFIA1 (PPFI scaffold protein A1)
- CIC (capicua transcriptional repressor)
- TUBB3 (tubulin beta 3 class III)
- ILF2 (interleukin enhancer binding factor 2)
- CLASP1 (cytoplasmic linker associated protein 1)
- HNRNPU (heterogeneous nuclear ribonucleoprotein U)
- H2AC8 (H2A clustered histone 8)
- TAF10 (TATA-box binding protein associated factor 10)
- TBC1D20 (TBC1 domain family member 20)
- HLTF (helicase like transcription factor)
- FIP1L1 (factor interacting with PAPOLA and CPSF1)
- USP39 (ubiquitin specific peptidase 39)
- DNAJB1 (DnaJ heat shock protein family (Hsp40) member B1)
- NFATC3 (nuclear factor of activated T cells 3)
- SEPTIN2 (septin 2)
- PRKDC (protein kinase, DNA-activated, catalytic subunit)
- NR2F2 (nuclear receptor subfamily 2 group F member 2)
- PUS3 (pseudouridine synthase 3)
- DNM2 (dynamin 2)
- CUTC (cutC copper transporter)
- GTF2I (general transcription factor IIi)
- SMARCC2 (SWI/SNF related BAF chromatin remodeling complex subunit C2)
- LAS1L (LAS1 like ribosome biogenesis factor)
- MAD1L1 (mitotic arrest deficient 1 like 1)
- DDB1 (damage specific DNA binding protein 1)
- NHP2 (NHP2 ribonucleoprotein)
- TAF5 (TATA-box binding protein associated factor 5)
- ZNF12 (zinc finger protein 12)
- KPNA3 (karyopherin subunit alpha 3)
- ACTB (actin beta)
- NUP153 (nucleoporin 153)
- TUBA3E (tubulin alpha 3e)
- KIF14 (kinesin family member 14)
- ACTL6A (actin like 6A)
- POLR1G (RNA polymerase I subunit G)
- HSP90AB1 (heat shock protein 90 alpha family class B member 1)
- PPP2CA (protein phosphatase 2 catalytic subunit alpha)
- TAF8 (TATA-box binding protein associated factor 8)
- KIF5C (kinesin family member 5C)
- TOP2A (DNA topoisomerase II alpha)
- RFC1 (replication factor C subunit 1)
- KIF18B (kinesin family member 18B)
- IARS1 (isoleucyl-tRNA synthetase 1)
- ARHGEF1 (Rho guanine nucleotide exchange factor 1)
- TARDBP (TAR DNA binding protein)
- SF3B3 (splicing factor 3b subunit 3)
- WDR5 (WD repeat domain 5)
- SEPTIN9 (septin 9)
- FEN1 (flap structure-specific endonuclease 1)
- NFRKB (nuclear factor related to kappaB binding protein)
- PPP2R1A (protein phosphatase 2 scaffold subunit Aalpha)
- PPFIA3 (PPFI scaffold protein A3)
- ACTC1 (actin alpha cardiac muscle 1)
- CCNT1 (cyclin T1)
- KDM1A (lysine demethylase 1A)
- SP1 (Sp1 transcription factor)
- TCOF1 (treacle ribosome biogenesis factor 1)
- HNRNPH2 (heterogeneous nuclear ribonucleoprotein H2)
- NR2F1 (nuclear receptor subfamily 2 group F member 1)
- H2BC10 (H2B clustered histone 10)
- NUMA1 (nuclear mitotic apparatus protein 1)
- TCERG1 (transcription elongation regulator 1)
- YWHAE (tyrosine 3-monooxygenase/tryptophan 5-monooxygenase activation protein epsilon)
- MDC1 (mediator of DNA damage checkpoint 1)
- FOXK2 (forkhead box K2)
- MTREX (Mtr4 exosome RNA helicase)
- DOCK4 (dedicator of cytokinesis 4)
- MTCL1 (microtubule crosslinking factor 1)
- RUVBL1 (RuvB like AAA ATPase 1)
- KPNA1 (karyopherin subunit alpha 1)
- HSPA5 (heat shock protein family A (Hsp70) member 5)
- HSPB1 (heat shock protein family B (small) member 1)
- ANKRD62 (ankyrin repeat domain 62)
- PCBP2 (poly(rC) binding protein 2)
- RBM39 (RNA binding motif protein 39)
- JMJD1C (jumonji domain containing 1C)
- POLR2E (RNA polymerase II, I and III subunit E)
- HNRNPA3 (heterogeneous nuclear ribonucleoprotein A3)
- PARP1 (poly(ADP-ribose) polymerase 1)
- LMNA (lamin A/C)
- U2AF1 (U2 small nuclear RNA auxiliary factor 1)
- TPR (translocated promoter region, nuclear basket protein)
- HIRA (histone cell cycle regulator)
- SRP14 (signal recognition particle 14)
- TUBB (tubulin beta class I)
- PCMTD1 (protein-L-isoaspartate (D-aspartate) O-methyltransferase domain containing 1)
- CDK9 (cyclin dependent kinase 9)
- LONP1 (lon peptidase 1, mitochondrial)
- RUVBL2 (RuvB like AAA ATPase 2)
- HNRNPF (heterogeneous nuclear ribonucleoprotein F)
